GO term: Gemini of Cajal bodies
Species: Drosophila melanogaster
Database: Gene Ontology annotations
Description: Nuclear bodies frequently found near or associated with Cajal bodies (also called coiled bodies or CBs). Gemini of coiled bodies, or 'gems', are similar in size and shape to CBs, and often indistinguishable under the microscope. Unlike CBs, gems do not contain small nuclear ribonucleoproteins (snRNPs); they contain a protein called survivor of motor neurons (SMN) whose function relates to snRNP biogenesis. Gems are believed to assist CBs in snRNP biogenesis, and to play a role in the etiology of spinal muscular atrophy (SMA).
Identifier: GO:0097504
Synonyms: Gemini of coiled bodies; Gems
Parent terms: is a nuclear body
Aspect: cellular component
Evidence codes: IDA direct assay; IEA electronic annotation

Genes annotated directly (3):
- Gem3 (Gemin 3): located in, IDA PMID:21627586; IEA
- rig (rigor mortis): located in, IEA
- Smn (survival motor neuron): located in, IDA (part of invertebrate nurse cell) PMID:19464282; IDA PMID:21627586; IEA
